Organism: Mus musculus
Source: singleCellBase
Tissue: Eye

Markers, PMID 32620864 (1):
Lhx1

Cell type: Horizontal cells, Eye
Papers: Comprehensive identification of mRNA isoforms reveals the diversity of neural cell-surface molecules with roles in retinal development and disease
